Organism: Gallus gallus
Source: Gene Ontology annotations
Aspect: cellular component
Evidence codes: IEA electronic annotation

Genes annotated directly (2):
- A1CF (APOBEC1 complementation factor): part of, IEA
- RBM47 (RNA binding motif protein 47): part of, IEA

GO term: apolipoprotein B mRNA editing enzyme complex
Protein complex that mediates editing of the mRNA encoding apolipoprotein B; catalyzes the deamination of C to U (residue 6666 in the human mRNA). Contains a catalytic subunit, APOBEC-1, and other proteins (e.g. human ASP; rat ASP and KSRP).
Identifier: GO:0030895
Synonyms: apoB mRNA editing enzyme complex; APOBEC
Parent terms: is a mRNA editing complex; is a nuclear protein-containing complex
